Organism: Homo sapiens
Source: Enrichr library Rummagene transcription factors
Set type: gene sets mined from supplementary tables of open-access papers
Resource: https://rummagene.com/

Genes (27):
CXCR4 HSPA1A TACR3 HSD17B2 CDKN1A PLA2G10 BCL3 SDCBP BCKDHA SCN9A IMPDH2 SLC2A5 MT1X ACADM RPS3A FOXO4 RAC2 CD9 MYO15A PTEN NOTCH2 NTM GLS2 MT2A LDLRAP1
PPP1R8 ADORA2A

Gene list: PMC6021240-oncotarget-09-27605-s009.xlsx-Sheet1-BCL6 BCL6
Study: PMC6021240
